# polarized secretion of basement membrane proteins in epithelium

Organism: Rattus norvegicus
Source: Gene Ontology annotations
Aspect: biological process
Evidence codes: ISO sequence orthology

The basement membrane constituent secretion in which there is a restriction or targeting of basement membrane proteins for controlled release on the basal side of polarized epithelium.

Genes annotated directly (1):
- Prickle1 (prickle planar cell polarity protein 1): involved in, ISO

Identifier: GO:0061865
Parent terms: is a basement membrane constituent secretion
